Gene set: TG(16:1(9Z)/18:1(9Z)/20:1(11Z))[iso6]
Species: Homo sapiens
Database: Harmonizome dataset HMDB Metabolites of Enzymes
Link: http://www.hmdb.ca/metabolites/HMDB05439
Set type: metabolite
Association: protein-metabolite associations by manual literature curation
Measurement: association by literature curation

Genes (30):
- APOC2 (apolipoprotein C2)
- CEL (carboxyl ester lipase)
- CES1 (carboxylesterase 1)
- CPT1A (carnitine palmitoyltransferase 1A)
- CPT1B (carnitine palmitoyltransferase 1B)
- CPT2 (carnitine palmitoyltransferase 2)
- DGAT1 (diacylglycerol O-acyltransferase 1)
- DGAT2 (diacylglycerol O-acyltransferase 2)
- GPAT3 (glycerol-3-phosphate acyltransferase 3)
- LIPA (lipase A, lysosomal acid type)
- LIPC (lipase C, hepatic type)
- LIPE (lipase E, hormone sensitive type)
- LIPF (lipase F, gastric type)
- LIPG (lipase G, endothelial type)
- LPL (lipoprotein lipase)
- MGLL (monoglyceride lipase)
- MOGAT1 (monoacylglycerol O-acyltransferase 1)
- MOGAT2 (monoacylglycerol O-acyltransferase 2)
- MOGAT3 (monoacylglycerol O-acyltransferase 3)
- MTTP (microsomal triglyceride transfer protein)
- P4HB (prolyl 4-hydroxylase subunit beta)
- PLB1 (phospholipase B1)
- PLIN4 (perilipin 4)
- PNLIP (pancreatic lipase)
- PNLIPRP1 (pancreatic lipase related protein 1)
- PNLIPRP2 (pancreatic lipase related protein 2 (gene/pseudogene))
- PNLIPRP3 (pancreatic lipase related protein 3)
- PNPLA2 (patatin like domain 2, triacylglycerol lipase)
- PNPLA3 (patatin like domain 3, 1-acylglycerol-3-phosphate O-acyltransferase)
- PNPLA4 (patatin like domain 4, phospholipase and triacylglycerol lipase)
